Structure: ABplpapppp
Species: Caenorhabditis elegans
Database: Alliance of Genome Resources curated wild-type expression
Description: embryonic cell
Identifier: WBbt:0006019
Parent terms: is a embryonic cell

Genes expressed here (4):
- egl-18 (Putative transcription factor egl-18): (Nematoda Life Stage, in situ reporter) PMID:11532911
- elt-6 (Transcription factor elt-6): (Nematoda Life Stage, in situ reporter) PMID:11532911
- pal-1 (Homeobox protein pal-1): (Nematoda Life Stage, immunohistochemistry) PMID:11133155
- ten-1 (EGF-like domain-containing protein;Teneurin-1;Tox-GHH domain-containing protein): (Nematoda Life Stage, in situ reporter) PMID:15936327
